# sympathetic noradrenergic nerve, thymus

Organism: Homo sapiens
Source: Human Reference Atlas ASCT+B tables
Organ: thymus
References: https://doi.org/10.3892/ijmm.2014.1709

Protein markers (1):
- TH+

Located in: nerve; corticomedullary boundary of thymus
